Organism: Saccharomyces cerevisiae S288C
Source: Gene Ontology annotations
Aspect: molecular function
Evidence codes: IDA direct assay

Genes annotated directly (2):
- PTC2 (type 2C protein phosphatase PTC2): enables, IDA (has input HOG1) PMID:12477803
- PTC1 (type 2C protein phosphatase PTC1): enables, IDA (has input HOG1) PMID:11113180

GO term: MAP kinase serine/threonine phosphatase activity
Catalysis of the reaction: MAP kinase threonine phosphate + H2O = MAP kinase threonine + phosphate and MAP kinase serine phosphate + H2O = MAP kinase serine + phosphate.
Identifier: GO:1990439
Parent terms: is a protein serine/threonine phosphatase activity; is a MAP kinase phosphatase activity
